Organism: Homo sapiens
Source: Enrichr library Virus-Host PPI P-HIPSTer 2020
Set type: human proteins that interact, or are predicted to interact, with a virus or viral protein
Resource: http://phipster.org/

Genes (12):
BAG3, GRB2, SFN, SRC, STAT1, STAT3, YWHAB, YWHAE, YWHAG, YWHAH, YWHAQ, YWHAZ

Gene set: Human papillomavirus 17 early protein (gene: E6)
